Phenotype: normal growth on bismuth
Species: Schizosaccharomyces pombe
Database: PomBase single-locus phenotype annotations
Description: A phenotype in which vegetative cell population growth is normal (i.e. indistinguishable from wild type) in a medium containing bismuth ions.
Identifier: FYPO:0000956
Synonyms: normal cell population growth in presence of bismuth; normal cell population growth on bismuth; normal growth on bismuth ions; normal vegetative cell population growth on bismuth
Parent terms: is a normal vegetative cell population growth

Genes whose perturbation gives this phenotype (1):
- hmt2 (sulfide-quinone oxidoreductase): hmt2delta (deletion, cell growth assay) PMID:11679064
